# Med4 (mediator complex subunit 4)

Organism: Mus musculus
Source: TransmiR v3, ChIP-seq

Level 1: binding at a predicted promoter (42):
mmu-mir-101c mmu-mir-103-1 mmu-mir-12191 mmu-mir-12192 mmu-mir-12193 mmu-mir-12197 mmu-mir-12202 mmu-mir-126a mmu-mir-138-2 mmu-mir-17 mmu-mir-1893 mmu-mir-18a mmu-mir-1945 mmu-mir-1946b mmu-mir-19a mmu-mir-19b-1 mmu-mir-20a mmu-mir-21a mmu-mir-3057 mmu-mir-330 mmu-mir-342 mmu-mir-3473d mmu-mir-5104b mmu-mir-5106 mmu-mir-5119
mmu-mir-5615-1 mmu-mir-5620 mmu-mir-5627 mmu-mir-6236 mmu-mir-688 mmu-mir-6899 mmu-mir-6927 mmu-mir-6948 mmu-mir-7005 mmu-mir-7053 mmu-mir-7055 mmu-mir-7065 mmu-mir-7073 mmu-mir-7655 mmu-mir-8109 mmu-mir-8120 mmu-mir-92a-1

Level 2: binding at a promoter supported by high-throughput data (97):
- mmu-let-7a-1
- mmu-let-7d
- mmu-let-7f-1
- mmu-let-7i
- mmu-mir-1191a
- mmu-mir-148a
- mmu-mir-186
- mmu-mir-1892
- mmu-mir-1894
- mmu-mir-191
- mmu-mir-1929
- mmu-mir-1934
- mmu-mir-1938
- mmu-mir-1949
- mmu-mir-1957a
- mmu-mir-1967
- mmu-mir-1982
- mmu-mir-207
- mmu-mir-26a-2
- mmu-mir-290a
- mmu-mir-291a
- mmu-mir-291b
- mmu-mir-292a
- mmu-mir-293
- mmu-mir-294
- mmu-mir-295
- mmu-mir-3061
- mmu-mir-3064
- mmu-mir-3077
- mmu-mir-3084-2
- mmu-mir-3091
- mmu-mir-3098
- mmu-mir-30c-1
- mmu-mir-30e
- mmu-mir-32
- mmu-mir-320
- mmu-mir-33
- mmu-mir-3473e
- mmu-mir-3535
- mmu-mir-3569
- mmu-mir-425
- mmu-mir-5121
- mmu-mir-5122
- mmu-mir-5123
- mmu-mir-546
- mmu-mir-5619
- mmu-mir-6418
- mmu-mir-6541
- mmu-mir-6905
- mmu-mir-6911
- mmu-mir-6912
- mmu-mir-6913
- mmu-mir-6920
- mmu-mir-6921
- mmu-mir-6922
- mmu-mir-6926
- mmu-mir-6930
- mmu-mir-6945
- mmu-mir-6951
- mmu-mir-6952
- mmu-mir-6955
- mmu-mir-6958
- mmu-mir-6962
- mmu-mir-6975
- mmu-mir-6976
- mmu-mir-6979
- mmu-mir-6986
- mmu-mir-6997
- mmu-mir-6998
- mmu-mir-7000
- mmu-mir-7016
- mmu-mir-7021
- mmu-mir-7026
- mmu-mir-7054
- mmu-mir-706
- mmu-mir-7067
- mmu-mir-7068
- mmu-mir-7075
- mmu-mir-7077
- mmu-mir-7078
- mmu-mir-7079
- mmu-mir-7081
- mmu-mir-7082
- mmu-mir-709
- mmu-mir-7090
- mmu-mir-7116
- mmu-mir-7237
- mmu-mir-7650
- mmu-mir-7652
- mmu-mir-7661
- mmu-mir-7669
- mmu-mir-7a-1
- mmu-mir-8094
- mmu-mir-8098
- mmu-mir-8102
- mmu-mir-8108
- mmu-mir-8114
